# mammary gland bud formation

Organism: Rattus norvegicus
Source: Gene Ontology annotations
Aspect: biological process
Evidence codes: ISO sequence orthology

The morphogenetic process in which a bud forms from the mammary placode. A mammary bud is bulb of epithelial cells that is distinct from the surrounding epidermis.

Genes annotated directly (2):
- Fgf10 (fibroblast growth factor 10): acts upstream of or within, ISO
- Fgfr2 (fibroblast growth factor receptor 2): acts upstream of or within, ISO

Identifier: GO:0060615
Parent terms: is a morphogenesis of embryonic epithelium; is a anatomical structure formation involved in morphogenesis; part of mammary gland bud morphogenesis
